Organism: Mus musculus
Source: Gene Ontology annotations
Aspect: biological process
Evidence codes: IMP mutant phenotype

Genes annotated directly (1):
- Phox2a (paired-like homeobox 2a): acts upstream of or within, IMP PMID:21068058; IMP (results in development of locus coeruleus) PMID:9115735

GO term: locus ceruleus development
The process whose specific outcome is the progression of the locus ceruleus over time, from its formation to the mature structure. The locus ceruleus is a dense cluster of neurons within the dorsorostral pons. This nucleus is the major location of neurons that release norepinephrine throughout the brain, and is responsible for physiological responses to stress and panic.
Identifier: GO:0021703
Synonyms: locus caeruleus development; locus coeruleus development
Parent terms: is a neural nucleus development; part of pons development
